Organism: Homo sapiens
Source: Harmonizome dataset TISSUES Text-mining Tissue Protein Expression Evidence Scores
Set type: tissue
Association: protein-tissue associations from automated text-mining of biomedical literature
Measurement: association by text-mining

Genes (1638):
TJP1, ABCB1, CDH1, STX2, SRC, DNAH8, ST8SIA2, STX1A, ADCY2, ERVW-1, PTH, HGF, FN1, PIGR, OCLN, AKT1, CDC42, CFTR, NHERF1, ARRB2, CASP3, FURIN, GUK1, RAC1, TF,
RAC3, CDSN, HSPA4, EZR, JUN, KRAS, SLCO1B1, SH2D3C, AQP2, GRK2, ERF, TLR2, ABCG2, RAF1, IFNA1, TJP2, CAV1, SLC22A1, GLB1, LY96, SH2D3A, ALB, GSTA4, GSTA3, GSTA2,
ABCC2, CALM1, GSTA1, CALM3, CALM2, TP53, INS, MX1, SLC22A8, ARRB1, TRPV1, PKD1, CLDN1, SCN4A, VCL, SCN5A, RAB11A, TLR4, ACKR1, ENGASE, CNTN1, CLDN7, CGN, ABCC1, SLC22A6,
AR, TGFB1, SLCO1B3, CD46, NECTIN1, GRIN2A, TRPC5, PTPN11, NHERF2, HADHB, PLEK, ZHX2, CASR, SUPT20H, CAV2, GRM1, HADHA, IRF3, KNG1, EEA1, MSN, SLC22A2, RDX, CANX, ANK1,
TRPC3, OPRM1, TGOLN2, PTHLH, M6PR, HRAS, BCKDHB, SLCO2B1, BAX, TFRC, TNF, RAC2, PARD6A, GRB2, NR3C1, ARF6, SLC34A1, TRPA1, OSGEP, GYPC, SLC35A2, HSPA8, GP2, CALCR, AVPR2,
LRP2, PLAU, KCNQ1, PKD2, KCNJ11, ANXA5, ABCC8, MYO5B, IGHV3-30, KCNA5, MET, ALPG, SGK1, TJP3, ACE2, ABCC4, MYD88, ABCA1, CRK, ALPL, MAPK8, ALPP, NEDD4, CD79A, INSR,
CALCA, RAB8A, TLR1, ANXA2, PDZK1, LMAN1, LGALS7, P2RX2, ZNF17, GRIN2B, P2RX7, EGFR, PPARA, HAS1, PLG, TRPC6, PDGFB, ACTG1, CASP8, SEBOX, PARP1, ACTB, SLC10A2, AP1M2, GRM4,
FOS, VDR, GNAQ, DSP, KCNJ8, CTNNB1, ATP1B1, TRPC1, PTPA, IGF1, KCNMA1, KCNE1, TCF3, RAB1B, MRPS7, NCOR1, SUCLG2, GP5, LGALS4, CREB1, TLR6, RAB11FIP2, SLC9A3, MGAM, TRAF3,
ADRB2, ADRA1B, TNFRSF1A, CD4, HSP90AA1, RNASEH2A, LMAN2, CAT, HBEGF, PGC, PRKN, NFKBIA, NBL1, EXOC5, SLC29A4, JAK2, POLI, CTNND1, SOD2, SP1, NAV1, CLDN4, GRIA1, TSG101, MAPK3,
ADRA2C, TRAF6, AVP, ATP11A, PTPN12, CHRNA4, PXN, LAMP1, STX3, STAT3, STAT1, POLR3D, TSPO, PTK2, CALR, FGF1, NEDD4L, RAB25, AFDN, GLS, EIF2S1, SERPINA5, LHCGR, KCNH2, TTK,
BCL2L1, CASP9, CSN1S1, TICAM2, NPPA, CAV3, PTPRD, UGT2B7, PTPN3, SLC22A13, DNM2, BEAN1, ANPEP, LDLR, RGS4, ESR1, LIG1, JUP, GLS2, SLC8A1, ABCC3, NFAT5, FGF2, APOBEC3G, MPP3,
FSHR, MAN2A1, FADD, KCNJ2, SLC47A1, PLA2G1B, CWC15, NSF, CCR5, CTSB, RAB11B, ORAI1, SP100, CBL, EEF2, HCFC1, PPARG, PI3, RRM1, GJA1, TRPV4, DHFR, ADRA2B, HNF4A, CUBN,
SCN3A, SLC35A3, P2RY2, CLNS1A, TUBA1A, TLR3, SAR1A, IFT54, TRPC4, USE1, NGF, CXCL8, SCNN1A, SCNN1G, RBM10, DCTN1, SP6, STIM1, GSK3B, CCND1, RCCD1, PKN1, MAP4K2, DECR1, ST6GAL1,
SCARB1, IRS1, RIGI, MGAT5, WT1, KCNJ3, IFNB1, CLDN16, CDH2, AP1M1, SCNN1B, RYR2, SLC6A4, EGR1, LAMP2, NUMA1, MAPK14, SLC22A3, HTR3B, GRM5, IKBKB, BEST1, MARK2, F7, SCN8A,
NR3C2, F8, KYAT1, RAP2B, KAT5, NLE1, KCNA4, TLR5, SLC22A7, DAXX, ISG15, BST2, LPA, SYCN, MRPL58, SLC29A1, MBTPS2, KCNA1, LIG4, BACE1, IGF2R, PTPN1, EPS15, RAMP1, CYP3A4,
UMOD, GRM2, TAP1, PSEN1, PALS1, STAT2, SLC10A1, ANXA13, RAB11FIP1, PAK1, ADRA2A, DDIT3, WNK4, FCGRT, RELA, GRIN2D, MAP2K3, ARSA, HTR3A, PLD2, ITGB3, NFIC, DVL1, TRADD, MTOR,
DBT, RAB10, H3-3B, H3-3A, CHMP1A, DCTN2, NRAS, CXCR2, NALCN, ANK3, MAP2K4, RHO, CDK2, NMUR1, GNA11, ADRA1A, ARF3, RAB13, CSK, GRIN3A, KCNQ2, TRPV5, DLG1, H3-7, TRAF1,
TSHB, NMUR2, CHRNE, HSP90B1, UGT1A4, ITGA2, PTH1R, MOGS, CDKN2A, UGT1A9, ACTA1, CYP27B1, ABTB1, ABCG1, CREBBP, GNA15, CDKN1A, XPO1, TRPM8, CNGA3, RGS2, ODC1, HCN4, FTL, CTSD,
LGALS3, SLC8A2, LAP3, CENPE, PTEN, KCNJ12, AQP1, FTH1, F9, ABCB11, RAB43, SLC22A4, PTGS2, CSPG5, UGCG, IRS4, PML, CD44, GUCY2C, NPR1, ADAM10, CDK20, EIF4G1, DCTD, UGT1A1,
BCL2, DNTT, MTSS1, SLC2A1, RAPSN, F3, CARD17P, LCAT, MAL, LPO, UGT1A8, PATJ, DNAJC28, GOLPH3, SPP1, AKAP8L, DUT, IRAK1, SUMO3, GCG, ADCY6, PROS1, IQGAP1, PRIM1, TLR8,
ITGB1, TBC1D9B, UGT1A3, TACSTD2, BZW1, GRIN2C, KCNJ1, HMOX1, RB1, CLDN3, SLC28A1, IL1B, SNX2, CD164, PLCB1, EPB41, GRIA4, CXADR, NTSR1, EXOC3, APP, IL6, DPP4, UGT1A5, CEACAM1,
SLC47A2, LEF1, PFN1, CD9, ERBB2, COX5A, CALCRL, TNFRSF14, F2, MC4R, LIG3, CDK1, SLC26A3, SLC4A4, RAMP3, LIPT2, WNT3A, FPR2, SUMO2, YBX3, TRIM22, COLQ, TLR7, P2RX4, SEZ6L2,
RYR1, TRPM7, RAB1A, CD3D, TOP1, RXFP1, SLC6A2, MYOC, PIAS4, NFIA, ATXN3, PFN4, ICAM3, F2RL1, TOX, TLK2, UGT1A10, NFIX, CTSL, STX1B, KANK3, PSMD2, GP9, CSNK2A1, VAMP8,
DLL1, PFN2, CENPV, FYN, AP2M1, SLC22A5, TMPRSS2, ITGAV, WARS1, RHOB, GATA2, CASK, TLR9, CACNA1H, NR1I2, HVCN1, DDR1, IFNA2, RAP1A, MAP4, SOCS2, STC1, UGT1A7, IRF7, IFT81,
RXRA, MYC, FHIP1B, ACP3, GPX1, TRHR, SLC18A2, PSEN2, RARS1, CTSA, SLC49A4, TRAF5, TPP2, DIABLO, CTTN, HDAC9, CPM, CHPF, VWF, TARS3, TSKU, DPT, SERPINB1, SLCO2A1, PRNP,
APOA1, DSC2, RAMP2, ADK, RFC1, DARS1, GBF1, SLC9A1, DIO1, SLC6A6, HCN2, ANO1, PPIG, ADA, ASPNAT, INSL3, KSR1, TRAF2, SNAP23, SST, FXYD2, CTSS, UPK1A, NQO1, NUCLEOLIN,
MAP3K11, CNTN2, TERT, EXOSC4, MST1, GPX4, MARCKS, ADRA1D, VANGL1, THPO, SLCO4A1, VPS37C, BSND, PIK3CA, MAP2K1, CNOT10, MCF2, VKORC1, LTF, THRB, RNF216, PPIP5K2, CARS1, PPM1J, CDK4,
SLC1A1, FASLG, CD55, DTYMK, SLC39A14, OCEL1, CNR1, MMP7, VASP, NCOA1, ERLEC1, MAPK1, RXFP2, SLC52A3, PSMC6, MYLK, SLC15A1, HSPD1, RAB5A, SDC2, RASGRP1, ABCC11, GAPDH, PCSK6, TPM1,
CRHR1, GHR, RAB5B, GPX5, IFNA4, HSPA5, NFIB, TREH, QPCT, P2RX3, NR0B2, RAPGEF3, LYN, SMAD2, ARF1, DOCK1, RP9, FGFR1, PBRM1, GRIP1, PAK2, CCL13, ITGB8, KCNE2, SLCO1A2,
LMNA, RAPGEF1, UBTF, SLC3A1, COMMD5, TDRD10, ATP2B4, NPTN, HSF1, RPSA, SLC31A1, TAT, AHCY, AATF, NOD2, KL, HNRNPC, DLG3, CGNL1, EXD3, SERP2, BAIAP2, SLC26A5, RASGRP2, ARHGEF1,
CTNND2, CLIP1, RNF122, NAIF1, TRPM3, LANCL3, BIRC5, PANX1, AIRE, PDE4A, HSD11B2, VAMP3, F10, NGFR, HOOK3, H1-1, RASSF4, MAPKAPK2, AQP4, CLCA1, MAP3K12, RFC2, NR1H4, VDAC1, RRM2,
AKR1B1, HDAC1, TMEM258, ARHGEF7, G3BP2, AMFR, PGK1, PLCD1, SLC6A1, KCNJ4, PSENEN, CD40, TAS2R16, TRPV6, SMAD3, SLC23A1, PDE4D, PCSK7, REL, GSN, PKHD1, UBE2H, AKAP13, PCNA, FES,
CD81, RFC4, ISG20, ABCC10, FKBP4, SLC11A2, ABCB4, TYR, RNASE1, PANX3, ACHE, HNRNPDL, AGTR1, NOD1, SHANK1, RACK1, ANO2, TRPV3, POR, KIF5B, CPO, RAB11FIP5, MAPT, BMP7, EIF4E,
MDM2, P2RX1, AURKA, SPHK1, RIPK1, MX2, SPTLC1, RAB2A, PSCA, GGT1, MMP14, PRNT, TXN, GNG12, YY1, LRPAP1, AP2S1, AQP5, GCGR, EPOR, MAMDC4, FLOT1, GAB2, DOK1, GSTM2,
PPP1R9B, KCNAB1, KIF11, KCNA2, NF1, PLAT, TMPRSS11D, SSTR2, TBXA2R, KAT2B, SLCO1C1, KCNAB2, GIT1, USH2A, TBK1, CRYZ, CACNA1G, B3GAT2, AHRR, HAMP, ALG14, GRM7, PDPK1, CYTH1, GDNF,
CXCR1, MAPRE2, MAVS, PCDHA9, F2R, RNASET2, AKR1B10, TAAR1, PKM, PIGA, PLA2G4A, C19orf48P, HNF1B, CCL2, RAB17, AXIN1, SRM, RPS6KB1, JAK1, NHERF4, CHMP4A, FBLL1, CHMP7, SLC25A47, SLC22A15,
CLU, EXOC7, CCR1, IFNA21, TNFSF10, PLCG1, MAPK9, NMU, STARD10, UNG, CERS1, ATXN7L3, MGAT4C, PSMB9, AHR, ASNS, DLGAP5, NOX4, KCNK2, ZNF479, CSF1, FHL2, PPP2CA, CACNA1B, HMGCR,
PPM1F, KANK4, SPTLC2, MBTPS1, SHANK2, IFIT1, PSMB8, TEC, SLC51A, SSTR5, SOCS3, GTF2A1L, CASP7, ADRB1, ELMOD3, IL2, XBP1, GDF5, DUSP1, ITGB7, STK11, CPSF4, SLC29A2, SRGN, SELENOS,
KCNA6, FCGR2A, SVIL, PEDS1-UBE2V1, PEDS1, RRAS, AQP6, ESPN, SNCAIP, TXNRD2, TSHR, LUZP6, NOTCH1, FAM163A, SCARB2, OPRL1, SLC26A6, ITGB2, SLC51B, ACP2, TXNRD1, IFNA17, CASP2, TBP, SERHL,
PIAS1, HACD2, CADM2, LIN7A, RXRB, RALA, FXYD1, SRF, ITPR1, P4HB, AGT, MMP2, LCK, CISH, HIF1A, YWHAE, SNX31, SLC5A3, ITGB4, RSRC1, SELPLG, PABPC1, RAPGEF2, GRB10, RALB,
SPATA13, NPTXR, FSCN1, KCNJ16, DEPP1, MIOX, ICAM1, MUC1, TIRAP, GCNT2, CD40LG, SLC1A2, DSTYK, PANX2, CDH6, DDX19B, UBQLN1, DNMT3B, CHRM2, ENPP3, TSPAN15, ZMYND10, LYZ, DSEL, IFIT2,
TMEM165, ANO6, WNK1, VIP, SERPINB6, ACOX1, ESM1, SERPINH1, SLC12A1, ZHX1, DNAI4, TASOR2, SRSF1, EIF2AK3, SYN3, BLOC1S2, ADM, IGKV1-17, CDK6, FBXO6, IGF1R, HOOK1, CLCA4, NPSR1, HNRNPA1,
SLC30A1, AREG, KIT, ITPR3, NANOGP1, PKLR, TRH, TRIM5, DES, CTRL, CCL3, GCNT4, FAM20C, UCN, BDKRB1, PPIA, SCN1B, HDAC3, AKAP1, ANXA1, NUMBL, PTS, ZKSCAN8, SLC34A3, SLC4A1,
PTGIR, DOT1L, RALGDS, MMUT, RTP3, CREBZF, TNS1, PDCD5, KCNN4, CYLD, IRF1, SYK, GSR, THBD, NPHS1, RPS6KA1, HLA-B, WDR44, DNAJB1, LARP4B, COASY, HTRA1, NFASC, ITGB6, MARVELD2,
NAPA, SRRM1, MAP3K5, AKT3, PLEKHA7, BDKRB2, ILF3, PYY, HBB, TAS2R14, CCR2, ID1, RFC5, BORA, SERPINC1, GRIN3B, PCSK5, MGAT3, RELL1, PPP1R15A, TMEM109, NCSTN, GUSB, H4C3, H4C2,
H4C1, H4C6, H4C5, H4C4, H4C12, H4C11, H4C9, H4C8, H4C15, ATF6, H4C14, EDN1, PTPN6, H4C13, H4C16, SHROOM2, OR4C6, CD209, ST14, FRMD7, ASAP2, PGR, NEK9, TDP1, FGFR2,
DDC, ZNF124, UPK1B, MAL2, CLCA2, SLC12A6, DUSP6, NEK11, ARMC8, ITGA2B, MC3R, NUDC, QARS, ADORA1, CLDN25, LRRK2, IGSF5, CHEK1, MAP2, LOX, AGER, EXOC6, GOLGA5, LEMD1, CSF2,
TGM2, AGO2, RFC3, POLH, TSC2, GALNT14, RANBP1, THOC2, BEX3, PAX2, ARNT, SRPRA, OXSR1, TOMM22, CABP4, TRAK2, CIDEB, PPP1R13L, MARCHF8, MVP, KBTBD2, KCNJ10, CREB3, EXOC2, FFAR1,
REN, DNMT1, ATP6AP2, CAMLG, RAB7A, MAGI3, DRD2, ZEB2, CXCL10, KARS1, NXF1, MED1, FGF23, GNRHR, MME, PTGER4, SUMF2, GPD1L, EDNRA, C5AR1, ALG13, CADM1, GPR31, RECQL4, RIPK4,
NR1I3, PRDX5, NR0B1, MAP4K5, IFNAR2, UBE2S, ATM, S100A10, SCRIB, PTPN14, KIF1C, TNKS2, IFITM3, CCT6A, MYO6, ZNF445, PKD1P6, VHL, CERT1, ATP12A, FKBP1A, CD36, LEP, MMP9, ATP4A,
EIF4EBP1, PNN, TYRO3, TPST2, ZEB1, SSBP2, TSPAN9, CYP1A1, NRBP1, SAFB, IGF2, MECOM, HNF1A, LYVE1, STAB2, CDHR5, XIAP, HNRNPM, MPZL1, POMC, ADGRL1, NOS3, CFAP70, ZYX, RPL27A,
APAF1, PYCARD, TRIM38, TRIM69, SLC26A4, SLC22A11, SLC2A2, HSD17B6, HTT, TFEC, SUMO1, GCNT1, GTF2B, PDPN, LRP6, POF1B, GRWD1, IRF2BP2, GABRG2, CRX, CRLF3, CNGB3, APBB1, CYB561A3, TAF8,
MGP, CTCF, REV3L, ETS1, ZBED3, IL3, DNM1, MEP1A, CARM1, RIC8A, COL18A1, BCHE, NAA50, HDAC11, NR2F6, NT5E, LNX1, NFE2L2, RNF24, SMURF1, PSMD10, KISS1R, PRLR, PSD, OXTR,
ARHGDIA, RPN2, NBPF1, TFPI, CDIPT, APC, IL17RD, TBKBP1, RHOQ, PPARD, COA8, CHM, VKORC1L1, SLC5A6, SFTPA1, KRT6C, DDX39A, ORAI3, CYP2E1, BAD, FUT3, DNAAF1, FUS, UGT1A6, ADAR,
FPR1, BCAP31, SLC35A1, ZNF200, ESR2, TMUB1, TRIM4, ACTN4, SON, PIK3AP1, ELP3, ATP2B1, CLDN8, ENTPD6, PDZK1IP1, ADSS2, ADRM1, ART4, HAVCR1, SMO, HTATSF1, PDIK1L, STX4, CUL3, ARHGAP1,
VPS29, DDX21, KIF3A, LYPD6, ZRANB2, GPAT3, CHKA, AIFM1, CNOT2, KCNB2, LGALS3BP, PNOC, FSIP1, PPEF1, MCRS1, WFS1, TMPRSS15, MC1R, SARS1, ELANE, PKD2L1, RAB12, NOX1, KLHL2, DDR2,
PGRMC1, BANF1, ITGB1BP1, WNT1, XPR1, PMS2, CCN2, HSP90AB1, BCAM, AMOT, HBE1, CHMP4B, H6PD, SLC12A5, GCLC, OASL, BRWD1, HSF2, SREBF1, HLCS, NPM1, PPP5C, SYCE2, CAST, IRF9,
FXYD5, CEP250, HSD17B1P1, ETNPPL, IL24, STAP1, CLDN19, MAP3K13, SNX4, PTP4A3, NEK6, FAM8A1, GATA4, DLST, DCK, DNAJB9, CYP2C9, KCNC1, CHORDC1, BBOX1, VEGFA, PI4KB, VCP, LRIF1, CERS5,
CLCN3, MARCKSL1, VPS4A, PDLIM7, TOP3A, WNT5A, MMP10, SNORA29, ZNF79, MKNK1, GRIK2, CYBRD1, B3GALNT1, EPB41L1, TIMP1, PCBD1, CUL1, MAP3K8, SLC26A2, IRAG1, SMARCC2, NCOA2, ORC1, TDRD12, VTI1B,
RARB, PDP1, ERBB3, IGFBP3, SAMD3, DUSP4, CTSE, TIAM1, SCAPER, SRP19, TP53RK, IFNA8, EPO, SREBF2, RGS3, HNRNPU, IPCEF1, DAG1, RAP1B, ACVR2A, SLC5A5, KRT9, DICER1, CERS3, CDCA5,
SLC5A2, SIPA1L1, PLCB4, RABL6, VANGL2, NEK1, ELAVL1, CCDC59, SLC25A16, SIRPG, HFE, SSTR3, BSG, HS1BP3, ARB2A, PTMS, RPS6, HSD11B1, NR5A1, ZKSCAN7, INCENP, H2AC14, H2AC7, H2AC12, SPTB,
IRS2, H2AJ, INVS, CDH13, CRKL, PDZD7, HSPBP1, PLXDC1, MACROH2A2, CST9, RUNX1T1, GUCY2D, SNN, BUB1B, NPHP1, C21orf91, CREBL2, ASCC3, RAB11FIP3, MMP13, BRD8, H2AC17, RBCK1, H2AB1, VAV1,
H2AZ2, FOLR2, H2AB2, PNMA2, LRR1, PI4KA, DNTTIP1, H2AC11, HYOU1, VPS26B, INPPL1, SLC5A4, MLLT6, PTK2B, PYGO1, PTPRG, TNFRSF19, DEDD2, MCHR1, G3BP1, CRH, EFCAB6, NECAB2, LGMN, ARL1,
PEX19, FBXO38, SSTR1, GINS1, SMC3, H2AC8, H2AC4, TENT4A, PANK4, ROCK1, MAP4K4, COBL, DLG5, PLP2, CPB1, OPA1, YBX1, REM2, SNAP91, WASL, CDK9, SLC9A2, TRIP6, HEPH, KCNJ5,
ACO2, NOXO1, CKAP4, STX7, TEAD2, FLNA, MUC21, HTR1A, CBLC, CD63, MCHR2, DOCK11, CD34, ALYREF, CD163, HPRT1, STK24, SLC24A1, RBSN, SNTB1, BGLAP, CYTH2, NDUFA2, TAF15, RGS7,
TARP, APRT, HARS1, TLN1, RABEP1, KCNQ4, IFT88, MYOD1, NOCT, ZNF263, CD151, GNE, TCF4

Gene set: kidney cell line
